spermidine catabolic process
Sus scrofa, Gene Ontology annotations

The chemical reactions and pathways resulting in the breakdown of spermidine, N-(3-aminopropyl)-1,4-diaminobutane.

Identifier: GO:0046203
Synonyms: spermidine breakdown; spermidine catabolism; spermidine degradation
Parent terms: is a polyamine catabolic process; is a spermidine metabolic process
Aspect: biological process
Evidence codes: IBA biological aspect of ancestor; IEA electronic annotation

Genes annotated directly (1):
- PAOX (polyamine oxidase): involved in, IBA; IEA
